Set: SilvsDDA-Sil only DDAvsSil
Species: Homo sapiens
Database: Enrichr library Enrichr Users Contributed Lists 2020
Set type: gene lists contributed by users
Resource: https://maayanlab.cloud/Enrichr

Genes (430):
SH3BGRL3, UBE2I, TOMM40, NPC2, TPT1P8, OLA1, RPL32, PDIA6, RAP1A, UBE2N, PCK2, HPRT1, SUMO2, RPS10, TPD52, RPL14, RPL24, RPL28, VAPA, WDR1, NPM3, RAB1A, RPLP1, RPL23A, PGM3,
RPL7A, RPS25, PUF60, SNRPD1, SAFB, XRCC6, S100A13, JCHAIN, PTRH2, PHGDH, RPL3, SCP2, PPP1CC, PDLIM1, PCBP1, SMU1, PSMC4, UCHL1, RPS13, IGHV3-30-3, KRT18, PSMD4, MCM7, KPNB1, PRDX3,
ITPA, NAP1L4, RPL4, PSMD1, PPIB, IMPA1, UQCRH, TFG, MARCKS, SF3A1, RPL10A, RPL27, RPS6, NASP, RANBP2, SAA1, MARCKSL1, USP14, PRDX5, HSPE1, MTAP, RBBP4, RPL37AP8, SNRPF, JUP,
MTHFD2, MATR3, SRP72, RPS20, LRRC59, NUCLEOLIN, STOML2, SLC25A5, PRPS1, PFDN6, RPL34, RPS27, SNURF, U2AF2, STMN2, MCM6, RPL6, PUS7, VDAC2, RBM3, POLR2E, RCC2, RPS24, PGAM4, MRPS23,
MAT2A, SNRPN, IGHV3-21, TXNDC12, PAK2, SRSF3, SPTAN1, MCM3, NACA, PSPC1, RPS8, IGHV3OR16-8, VWA3B, OAT, RPS18, SRP14, RANBP1, RBP1, HSD17B4, PRDX6, RPS15A, RUVBL1, SOD2, YBX1, SSBP1,
MAGEB1, TXNDC5, SERPINB1, TMED2, RPS14, UQCRC2, THRAP3, PSME1, KHSRP, MDH2, RPS17, SEC23A, PTGES3, RHOA, TXNDC17, SETSIP, NUDC, RANBP3, MYL12B, PSMD8, IQGAP1, UGGT1, MRPL12, TMED10, S100A10,
PABPC3, HSP90AB1, IGHV3-13, NUDT5, SHMT2, RCN1, ILKAP, RPSA, OXSR1, TWF1, PSAT1, IGHV3-23, RPL36A, POLA1, TCP1, PCNA, UBB, NONO, SLIRP, RAD23B, TAGLN2, TUBB2A, OSTC, SERPINB9, ST13P5,
RBBP7, RPL17, PREP, SNRPD3, RALY, ILF2, MTPN, IGF2BP1, PRMT1, KLC1, SERPINH1, HNRNPR, RPRD1B, PABPC1, IGHV3-20, PRPF31, LTA4H, SAP18, RUVBL2, HSD17B10, RPL29, SFPQ, RRM1, IGHV3-43, IGHV3-64D,
TAF15, PSMC5, YWHAH, OTUB1, NMT1, UBA1, TUBA1B, PPID, RNH1, TPD52L2, RTCB, PA2G4, IGF2BP3, MDH1, U2AF1, QDPR, NDUFV1, RPL38, TUBA1C, RPS26, RPL37A, RPLP2, YBX3, PCBP2, MAGEB2,
TRIM28, TUFM, MALRD1, TPM4, PSMD14, TWF2, RFC4, RPL9, NANS, SNRPGP15, SF3A3, S100A4, MRPS35, ST13P4, LRPPRC, SARNP, TALDO1, XPO1, RPL13A, PFDN4, METAP1, NDUFA5, PFDN2, MAPRE1, PHB2,
RPS23, RPL30, LMNB2, VPS35, HSPA1B, IGHV3-64, UPF1, RPL15, PLIN3, PDLIM5, L1TD1, LAP3, RPL11, TBCA, PFKP, LAMTOR5, PSMD11, RANGAP1, LONP1, SPTBN1, RAB44, RPL5, PYCR1, PDCD5, RPL18,
NUDT21, MAGOHB, RPA3, SNRPD2, RPL7, PSMD6, SF3B4, MIF, NDUFA8, NSFL1C, TIMM50, UROC1, TARDBP, SF3B1, PPA2, PMPCB, RPN1, SART1, RPS28, PRDX4, PRPF19, PDP1, RBMX, PLS3, SNRNP200,
PSMD3, MAGEB4, UGDH, RPSA2, PDIA4, HSPA9, SERPINB6, TRMT10C, PSMC3, TPT1, PSAP, IPO5, HSPA4, RPS9, RPS21, SSB, IGHV3OR16-10, RPL18A, IPO7, SET, TTLL12, SAE1, PGAM1, IGHV3-66, RPS16,
RPL31, SDHA, PSMC1, MGST1, PGD, UQCRC1, SNRPG, STIP1, PABPN1, PAFAH1B2, SRP9, WDR12, RAB2A, PSME2, RPS19, NPEPPS, SOD1, NAA10, SND1, RPL8, VDAC3, KIF5B, KHDRBS1, RPL12, RAN,
IGHV3-9, STMN1, VBP1, KRT8, MYL12A, PSME3, HSPH1, VIL1, LSM2, STRAP, TMPO, RPS3, IMMT, ST13, PPA1, UQCRHL, UTP15, RPL22, PRKCSH, NDUFS1, NQO1, MYDGF, SLC25A3, LMNB1, MSI2,
IGHV3-53, IMPDH2, IGHV3-30, PSMD13, PRKDC, SUGT1, LASP1, SRSF9, SGTA, ILF3, TPR, RAB11A, KRT5, UBAP2L, UBQLN1, HSP90AB3P, IGHV3-74, PSMC6, TMSB10, RPS5, RPS2, IDH2, NAP1L1, SYAP1, TUBB3,
IDH3B, UBE2NL, TRAP1, IGHV3-33, RPN2, IGHV3-30-5, HNRNPU, PTMS, PSMD2, LCTL, SQSTM1, PFDN5, TUBB6, RSL1D1, HYOU1, LUC7L2, SLC3A2, RPL21, PNP, PDCD6IP, RPL23, SAA2, PAICS, RPS26P11, NDUFAF4,
TP53I11, KMT2C, SYNCRIP, RPS4X, NME1
